Compound: PD004968
Species: Homo sapiens
Database: Probes & Drugs

Targets (4):
- CYP2C9 (cytochrome P450 family 2 subfamily C member 9): biochemical pActivity 5.38
- MAPK14 (mitogen-activated protein kinase 14): biochemical pActivity 7.91; cellular pActivity 7.75
- MAPK11 (mitogen-activated protein kinase 11): biochemical pActivity 7.62
- HSPB1 (heat shock protein family B (small) member 1): cellular pActivity 7.28
